Organism: Macaca mulatta
Source: Gene Ontology annotations
Aspect: biological process
Evidence codes: IEA electronic annotation

Genes annotated directly: involved in, IEA (11):
- FCER2 (Fc epsilon receptor II)
- FGR (FGR proto-oncogene, Src family tyrosine kinase)
- FYN (FYN proto-oncogene, Src family tyrosine kinase)
- IFNG (interferon gamma)
- MYO1G (myosin IG)
- NOS2 (nitric oxide synthase 2)
- SRC (SRC proto-oncogene, non-receptor tyrosine kinase)
- VAV1 (vav guanine nucleotide exchange factor 1)
- VAV2 (vav guanine nucleotide exchange factor 2)
- VAV3 (vav guanine nucleotide exchange factor 3)
- YES1 (YES proto-oncogene 1, Src family tyrosine kinase)

GO term: Fc-gamma receptor signaling pathway involved in phagocytosis
An Fc-gamma receptor signaling pathway that contributes to the endocytic engulfment of external particulate material by phagocytes.
Identifier: GO:0038096
Synonyms: Fc gamma receptor-dependent phagocytosis; Fc-gamma receptor signalling pathway involved in phagocytosis; Fcgamma receptor-mediated phagocytosis; IgG-mediated phagocytosis
Parent terms: is a Fc receptor mediated stimulatory signaling pathway; is a Fc-gamma receptor signaling pathway; part of phagocytosis
